Lrp11
Mus musculus, miEAA, miRTarBase mature

microRNAs (4):
mmu-miR-17-5p, mmu-miR-181a-5p, mmu-miR-19b-3p, mmu-miR-340-5p
